# constipation

Organism: Mus musculus
Source: Mouse Genome Informatics, Mammalian Phenotype annotations of single-gene genotypes

incomplete, infrequent or difficult evacuation of fecal matter

Genes whose perturbation gives this phenotype (3):
- Cldn17 (claudin 17): Cldn17<em#Prso>/Cldn17<em#Prso> PMID:35681477
- Khdrbs2 (KH domain containing, RNA binding, signal transduction associated 2): Khdrbs2<Tg(LRRK2*R1441G)135Cjli>/Khdrbs2<+> PMID:23936174
- Slc4a4 (solute carrier family 4 (anion exchanger), member 4): Slc4a4<tm1Ges>/Slc4a4<tm1Ges> PMID:17192275

Further genes annotated to more specific terms (1):
Gdnf

Identifier: MP:0003267
Parent terms: is a abnormal defecation
Child terms with annotated genes: chronic constipation (1)
